Term: hypertrichotic osteochondrodysplasia Cantu type
Species: Homo sapiens
Database: DISEASES (Jensen lab), knowledge channel; confidence from 1 to 5
Description: An osteochondrodysplasia that is characterized by congenital hypertrichosis, neonatal macrosomia, and cardiomegaly.
Identifier: DOID:0060569
Synonyms: Cantu syndrome; hypertrichosis-osteochondrodysplasia-cardiomegaly syndrome; hypertrichotic osteochondrodysplasia
Parent terms: is a osteochondrodysplasia; is a hypertrichosis; is a Cardiomegaly

Genes annotated directly (1):
- ABCC9 (ATP binding cassette subfamily C member 9): confidence 5, MedlinePlus
